Organism: Drosophila melanogaster
Source: Alliance of Genome Resources disease annotations
Evidence codes: IEA electronic annotation

Associated genes (2):
- RpS19a (Ribosomal protein S19a): implicated via orthology, IEA based on RPS19 (Hsa)
- RpS19b (Ribosomal protein S19b): implicated via orthology, IEA based on RPS19 (Hsa)

Disease: Diamond-Blackfan anemia 1
A Diamond-Blackfan anemia that has material basis in heterozygous mutation in the RPS19 gene on chromosome 19q13.2.
Identifier: DOID:0111895
Synonyms: DBA1; RPS19-related Diamond-Blackfan anemia
Parent terms: is a autosomal dominant disease; is a Diamond-Blackfan anemia
